Organism: Homo sapiens
Source: GTRD 20.06 (part 2 of 4)
Method: at least one ChIP-seq meta-cluster of the factor in the promoter, -1000 to +100 bp from the transcription start site

Bound genes, continued:
ELP4, ELP5, EMBP1, EMC1, EMC1-AS1, EMC10, EMC2, EMC3, EMC4, EMC6, EMC7, EMC8, EMD, EME1, EME2, EMG1, EMG1-1, EML2, EML3, EML4, EML5, EML6, EMP3, EMSY-DT, EMX1,
ENAH, ENC1, ENDOD1, ENDOV, ENGASE, ENHO, ENKUR, ENO2, ENO3, ENOPH1, ENOSF1, ENPP3, ENSA, ENSG00000004866, ENSG00000064489, ENSG00000100101, ENSG00000105793, ENSG00000111671, ENSG00000111780, ENSG00000111850, ENSG00000112541, ENSG00000115239, ENSG00000119812, ENSG00000120709, ENSG00000124224,
ENSG00000124593, ENSG00000130703, ENSG00000133961, ENSG00000137843, ENSG00000139323, ENSG00000140650, ENSG00000141858, ENSG00000141979, ENSG00000144785, ENSG00000145391, ENSG00000148362, ENSG00000149557, ENSG00000151067, ENSG00000151327, ENSG00000156273, ENSG00000158169, ENSG00000158747, ENSG00000159216, ENSG00000159239, ENSG00000163156, ENSG00000163602, ENSG00000164053, ENSG00000166848, ENSG00000167807, ENSG00000168852,
ENSG00000169084, ENSG00000169093, ENSG00000170919, ENSG00000172974, ENSG00000174840, ENSG00000175170, ENSG00000176124, ENSG00000176222, ENSG00000176700, ENSG00000176912, ENSG00000177738, ENSG00000177822, ENSG00000178081, ENSG00000178636, ENSG00000178882, ENSG00000179082, ENSG00000180071, ENSG00000180385, ENSG00000182057, ENSG00000183308, ENSG00000184220, ENSG00000186184, ENSG00000186448, ENSG00000186493, ENSG00000188002,
ENSG00000196096, ENSG00000196295, ENSG00000196605, ENSG00000196741, ENSG00000196826, ENSG00000196951, ENSG00000197182, ENSG00000197536, ENSG00000197912, ENSG00000197943, ENSG00000198948, ENSG00000200084, ENSG00000203321, ENSG00000203441, ENSG00000203497, ENSG00000203546, ENSG00000203706, ENSG00000203709, ENSG00000203761, ENSG00000204055, ENSG00000204060, ENSG00000204685, ENSG00000204709, ENSG00000204860, ENSG00000205534,
ENSG00000205794, ENSG00000206417, ENSG00000212978, ENSG00000213160, ENSG00000213204, ENSG00000213888, ENSG00000214347, ENSG00000214559, ENSG00000214999, ENSG00000215067, ENSG00000215440, ENSG00000215447, ENSG00000215464, ENSG00000215477, ENSG00000215838, ENSG00000215878, ENSG00000217805, ENSG00000219681, ENSG00000220666, ENSG00000221990, ENSG00000223473, ENSG00000223475, ENSG00000223478, ENSG00000223495, ENSG00000223508,
ENSG00000223546, ENSG00000223635, ENSG00000223653, ENSG00000223725, ENSG00000223734, ENSG00000223745, ENSG00000223797, ENSG00000223799, ENSG00000223813, ENSG00000223935, ENSG00000224032, ENSG00000224043, ENSG00000224086, ENSG00000224277, ENSG00000224311, ENSG00000224418, ENSG00000224441, ENSG00000224467, ENSG00000224505, ENSG00000224616, ENSG00000224680, ENSG00000225039, ENSG00000225138, ENSG00000225173, ENSG00000225205,
ENSG00000225264, ENSG00000225407, ENSG00000225511, ENSG00000225675, ENSG00000225727, ENSG00000225806, ENSG00000225850, ENSG00000225864, ENSG00000225938, ENSG00000225978, ENSG00000226036, ENSG00000226386, ENSG00000226419, ENSG00000226435, ENSG00000226767, ENSG00000226819, ENSG00000226853, ENSG00000226864, ENSG00000226944, ENSG00000227036, ENSG00000227175, ENSG00000227398, ENSG00000227492, ENSG00000227508, ENSG00000227540,
ENSG00000227543, ENSG00000227766, ENSG00000227775, ENSG00000227946, ENSG00000228015, ENSG00000228043, ENSG00000228144, ENSG00000228175, ENSG00000228201, ENSG00000228265, ENSG00000228274, ENSG00000228327, ENSG00000228485, ENSG00000228791, ENSG00000228801, ENSG00000228998, ENSG00000229273, ENSG00000229388, ENSG00000229485, ENSG00000229539, ENSG00000229582, ENSG00000229666, ENSG00000229766, ENSG00000229862, ENSG00000229931,
ENSG00000229947, ENSG00000229970, ENSG00000230061, ENSG00000230079, ENSG00000230091, ENSG00000230183, ENSG00000230185, ENSG00000230337, ENSG00000230530, ENSG00000230535, ENSG00000230555, ENSG00000230641, ENSG00000230658, ENSG00000230866, ENSG00000230910, ENSG00000230955, ENSG00000231154, ENSG00000231160, ENSG00000231188, ENSG00000231294, ENSG00000231304, ENSG00000231441, ENSG00000231770, ENSG00000231856, ENSG00000231909,
ENSG00000231920, ENSG00000232065, ENSG00000232098, ENSG00000232230, ENSG00000232298, ENSG00000232480, ENSG00000232504, ENSG00000232912, ENSG00000233058, ENSG00000233108, ENSG00000233203, ENSG00000233246, ENSG00000233483, ENSG00000233509, ENSG00000233547, ENSG00000233797, ENSG00000233806, ENSG00000233871, ENSG00000233902, ENSG00000233937, ENSG00000234076, ENSG00000234336, ENSG00000234350, ENSG00000234494, ENSG00000234509,
ENSG00000234636, ENSG00000234695, ENSG00000234832, ENSG00000235010, ENSG00000235042, ENSG00000235058, ENSG00000235189, ENSG00000235214, ENSG00000235316, ENSG00000235354, ENSG00000235501, ENSG00000235790, ENSG00000235944, ENSG00000236021, ENSG00000236153, ENSG00000236200, ENSG00000236333, ENSG00000236514, ENSG00000236519, ENSG00000236643, ENSG00000236677, ENSG00000237004, ENSG00000237021, ENSG00000237054, ENSG00000237236,
ENSG00000237298, ENSG00000237436, ENSG00000237499, ENSG00000237517, ENSG00000237753, ENSG00000237854, ENSG00000237945, ENSG00000237980, ENSG00000238058, ENSG00000238132, ENSG00000238287, ENSG00000238290, ENSG00000239523, ENSG00000239569, ENSG00000239600, ENSG00000239783, ENSG00000239911, ENSG00000239969, ENSG00000239985, ENSG00000240050, ENSG00000240063, ENSG00000240790, ENSG00000241990, ENSG00000242073, ENSG00000242337,
ENSG00000242759, ENSG00000243024, ENSG00000243479, ENSG00000243501, ENSG00000243974, ENSG00000244036, ENSG00000244239, ENSG00000244265, ENSG00000244513, ENSG00000244573, ENSG00000244627, ENSG00000244879, ENSG00000245059, ENSG00000245281, ENSG00000245322, ENSG00000245468, ENSG00000245552, ENSG00000245694, ENSG00000245750, ENSG00000245768, ENSG00000245904, ENSG00000245910, ENSG00000245958, ENSG00000246250, ENSG00000246263,
ENSG00000246323, ENSG00000246560, ENSG00000246889, ENSG00000247199, ENSG00000247324, ENSG00000247373, ENSG00000247735, ENSG00000248050, ENSG00000248101, ENSG00000248121, ENSG00000248161, ENSG00000248275, ENSG00000248334, ENSG00000248409, ENSG00000248925, ENSG00000249085, ENSG00000249240, ENSG00000249249, ENSG00000249421, ENSG00000249494, ENSG00000249572, ENSG00000249650, ENSG00000249673, ENSG00000249738, ENSG00000249740,
ENSG00000249773, ENSG00000249846, ENSG00000249898, ENSG00000250061, ENSG00000250222, ENSG00000250299, ENSG00000250622, ENSG00000250644, ENSG00000250654, ENSG00000250938, ENSG00000251015, ENSG00000251131, ENSG00000251204, ENSG00000251298, ENSG00000251396, ENSG00000251445, ENSG00000251508, ENSG00000251537, ENSG00000251604, ENSG00000252139, ENSG00000252211, ENSG00000252850, ENSG00000253133, ENSG00000253320, ENSG00000253395,
ENSG00000253477, ENSG00000253549, ENSG00000253552, ENSG00000253553, ENSG00000253582, ENSG00000253603, ENSG00000253618, ENSG00000253695, ENSG00000253698, ENSG00000253720, ENSG00000254027, ENSG00000254042, ENSG00000254064, ENSG00000254286, ENSG00000254333, ENSG00000254554, ENSG00000254610, ENSG00000254635, ENSG00000254678, ENSG00000254732, ENSG00000254762, ENSG00000254791, ENSG00000254854, ENSG00000254860, ENSG00000254929,
ENSG00000255073, ENSG00000255104, ENSG00000255121, ENSG00000255136, ENSG00000255139, ENSG00000255145, ENSG00000255234, ENSG00000255236, ENSG00000255254, ENSG00000255292, ENSG00000255432, ENSG00000255439, ENSG00000255507, ENSG00000255568, ENSG00000255663, ENSG00000255835, ENSG00000255872, ENSG00000255992, ENSG00000256028, ENSG00000256073, ENSG00000256100, ENSG00000256206, ENSG00000256248, ENSG00000256377, ENSG00000256407,
ENSG00000256500, ENSG00000256566, ENSG00000256591, ENSG00000256594, ENSG00000256632, ENSG00000256646, ENSG00000256825, ENSG00000256950, ENSG00000256966, ENSG00000256982, ENSG00000257048, ENSG00000257052, ENSG00000257129, ENSG00000257135, ENSG00000257155, ENSG00000257252, ENSG00000257303, ENSG00000257327, ENSG00000257433, ENSG00000257488, ENSG00000257489, ENSG00000257545, ENSG00000257921, ENSG00000258017, ENSG00000258048,
ENSG00000258186, ENSG00000258285, ENSG00000258311, ENSG00000258325, ENSG00000258384, ENSG00000258457, ENSG00000258529, ENSG00000258539, ENSG00000258592, ENSG00000258633, ENSG00000258653, ENSG00000258655, ENSG00000258658, ENSG00000258675, ENSG00000258704, ENSG00000258777, ENSG00000258881, ENSG00000258924, ENSG00000258957, ENSG00000258982, ENSG00000259053, ENSG00000259060, ENSG00000259066, ENSG00000259115, ENSG00000259132,
ENSG00000259164, ENSG00000259171, ENSG00000259215, ENSG00000259251, ENSG00000259319, ENSG00000259349, ENSG00000259404, ENSG00000259424, ENSG00000259467, ENSG00000259522, ENSG00000259577, ENSG00000259595, ENSG00000259609, ENSG00000259685, ENSG00000259687, ENSG00000259700, ENSG00000259784, ENSG00000259788, ENSG00000259826, ENSG00000259827, ENSG00000259843, ENSG00000259943, ENSG00000260000, ENSG00000260007, ENSG00000260018,
ENSG00000260081, ENSG00000260093, ENSG00000260101, ENSG00000260148, ENSG00000260156, ENSG00000260170, ENSG00000260213, ENSG00000260219, ENSG00000260233, ENSG00000260249, ENSG00000260281, ENSG00000260285, ENSG00000260342, ENSG00000260352, ENSG00000260475, ENSG00000260493, ENSG00000260519, ENSG00000260526, ENSG00000260537, ENSG00000260565, ENSG00000260572, ENSG00000260641, ENSG00000260657, ENSG00000260669, ENSG00000260714,
ENSG00000260729, ENSG00000260735, ENSG00000260742, ENSG00000260774, ENSG00000260778, ENSG00000260806, ENSG00000260924, ENSG00000260927, ENSG00000260944, ENSG00000260992, ENSG00000261002, ENSG00000261029, ENSG00000261071, ENSG00000261202, ENSG00000261220, ENSG00000261242, ENSG00000261245, ENSG00000261349, ENSG00000261420, ENSG00000261423, ENSG00000261431, ENSG00000261437, ENSG00000261459, ENSG00000261485, ENSG00000261553,
ENSG00000261575, ENSG00000261595, ENSG00000261717, ENSG00000261832, ENSG00000261884, ENSG00000261886, ENSG00000262099, ENSG00000262302, ENSG00000262304, ENSG00000262481, ENSG00000262583, ENSG00000262587, ENSG00000262633, ENSG00000262660, ENSG00000262728, ENSG00000262879, ENSG00000263020, ENSG00000263063, ENSG00000263212, ENSG00000263307, ENSG00000263620, ENSG00000263627, ENSG00000263809, ENSG00000263884, ENSG00000264070,
ENSG00000264187, ENSG00000264538, ENSG00000264668, ENSG00000264845, ENSG00000264920, ENSG00000265008, ENSG00000265028, ENSG00000265257, ENSG00000265342, ENSG00000265451, ENSG00000265460, ENSG00000266036, ENSG00000266473, ENSG00000266824, ENSG00000266904, ENSG00000266929, ENSG00000266933, ENSG00000266969, ENSG00000267001, ENSG00000267002, ENSG00000267121, ENSG00000267140, ENSG00000267144, ENSG00000267147, ENSG00000267191,
ENSG00000267228, ENSG00000267261, ENSG00000267278, ENSG00000267280, ENSG00000267282, ENSG00000267299, ENSG00000267321, ENSG00000267322, ENSG00000267334, ENSG00000267340, ENSG00000267395, ENSG00000267416, ENSG00000267422, ENSG00000267475, ENSG00000267477, ENSG00000267552, ENSG00000267658, ENSG00000267676, ENSG00000267740, ENSG00000267750, ENSG00000267751, ENSG00000267778, ENSG00000267827, ENSG00000268061, ENSG00000268107,
ENSG00000268133, ENSG00000268163, ENSG00000268230, ENSG00000268266, ENSG00000268364, ENSG00000268400, ENSG00000268643, ENSG00000268750, ENSG00000268790, ENSG00000268858, ENSG00000268870, ENSG00000269026, ENSG00000269038, ENSG00000269054, ENSG00000269303, ENSG00000269388, ENSG00000269403, ENSG00000269469, ENSG00000269533, ENSG00000269590, ENSG00000269749, ENSG00000269859, ENSG00000269921, ENSG00000269961, ENSG00000270024,
ENSG00000270177, ENSG00000270316, ENSG00000270344, ENSG00000270419, ENSG00000270427, ENSG00000270504, ENSG00000270604, ENSG00000270607, ENSG00000270610, ENSG00000270673, ENSG00000270761, ENSG00000270876, ENSG00000270982, ENSG00000271040, ENSG00000271071, ENSG00000271086, ENSG00000271099, ENSG00000271119, ENSG00000271200, ENSG00000271335, ENSG00000271380, ENSG00000271443, ENSG00000271500, ENSG00000271525, ENSG00000271547,
ENSG00000271741, ENSG00000271784, ENSG00000271853, ENSG00000271855, ENSG00000271857, ENSG00000271888, ENSG00000271938, ENSG00000271991, ENSG00000272057, ENSG00000272081, ENSG00000272086, ENSG00000272146, ENSG00000272172, ENSG00000272192, ENSG00000272195, ENSG00000272205, ENSG00000272273, ENSG00000272410, ENSG00000272438, ENSG00000272459, ENSG00000272476, ENSG00000272502, ENSG00000272523, ENSG00000272524, ENSG00000272525,
ENSG00000272556, ENSG00000272562, ENSG00000272617, ENSG00000272645, ENSG00000272657, ENSG00000272662, ENSG00000272663, ENSG00000272677, ENSG00000272693, ENSG00000272721, ENSG00000272741, ENSG00000272752, ENSG00000272772, ENSG00000272822, ENSG00000272853, ENSG00000272869, ENSG00000272888, ENSG00000272894, ENSG00000272916, ENSG00000272921, ENSG00000272931, ENSG00000272967, ENSG00000272980, ENSG00000272994, ENSG00000273004,
ENSG00000273106, ENSG00000273129, ENSG00000273154, ENSG00000273155, ENSG00000273217, ENSG00000273249, ENSG00000273269, ENSG00000273270, ENSG00000273299, ENSG00000273340, ENSG00000273341, ENSG00000273345, ENSG00000273432, ENSG00000273571, ENSG00000273596, ENSG00000273674, ENSG00000273734, ENSG00000273784, ENSG00000273796, ENSG00000273961, ENSG00000274259, ENSG00000274269, ENSG00000274396, ENSG00000274430, ENSG00000274541,
ENSG00000274605, ENSG00000274798, ENSG00000274864, ENSG00000274874, ENSG00000274915, ENSG00000274922, ENSG00000274934, ENSG00000275294, ENSG00000275372, ENSG00000275437, ENSG00000275468, ENSG00000275559, ENSG00000275630, ENSG00000275645, ENSG00000275646, ENSG00000275674, ENSG00000275875, ENSG00000276089, ENSG00000276116, ENSG00000276141, ENSG00000276185, ENSG00000276302, ENSG00000276386, ENSG00000276771, ENSG00000276784,
ENSG00000276805, ENSG00000276991, ENSG00000277013, ENSG00000277072, ENSG00000277108, ENSG00000277142, ENSG00000277460, ENSG00000277502, ENSG00000277511, ENSG00000277524, ENSG00000277602, ENSG00000277694, ENSG00000277782, ENSG00000277830, ENSG00000277867, ENSG00000277957, ENSG00000278773, ENSG00000278922, ENSG00000278952, ENSG00000278982, ENSG00000279048, ENSG00000279069, ENSG00000279114, ENSG00000279140, ENSG00000279161,
ENSG00000279198, ENSG00000279212, ENSG00000279227, ENSG00000279257, ENSG00000279283, ENSG00000279306, ENSG00000279329, ENSG00000279369, ENSG00000279407, ENSG00000279422, ENSG00000279441, ENSG00000279491, ENSG00000279539, ENSG00000279584, ENSG00000279601, ENSG00000279613, ENSG00000279641, ENSG00000279689, ENSG00000279691, ENSG00000279708, ENSG00000279742, ENSG00000279781, ENSG00000279799, ENSG00000279809, ENSG00000279840,
ENSG00000279865, ENSG00000279879, ENSG00000279901, ENSG00000280032, ENSG00000280040, ENSG00000280152, ENSG00000280161, ENSG00000280168, ENSG00000280186, ENSG00000280187, ENSG00000280233, ENSG00000280254, ENSG00000280303, ENSG00000280331, ENSG00000280367, ENSG00000280417, ENSG00000280426, ENSG00000280440, ENSG00000280530, ENSG00000280571, ENSG00000280778, ENSG00000280890, ENSG00000280987, ENSG00000281010, ENSG00000281311,
ENSG00000281348, ENSG00000281501, ENSG00000281641, ENSG00000282278, ENSG00000282527, ENSG00000282682, ENSG00000282728, ENSG00000282827, ENSG00000282836, ENSG00000282840, ENSG00000282988, ENSG00000282996, ENSG00000283064, ENSG00000283143, ENSG00000283179, ENSG00000283189, ENSG00000283263, ENSG00000283332, ENSG00000283352, ENSG00000283515, ENSG00000283549, ENSG00000283563, ENSG00000283580, ENSG00000283590, ENSG00000283635,
ENTPD1-AS1, ENTPD2, ENTPD3-AS1, ENTPD4, ENTPD5, ENTPD6, ENTPD7, ENTR1, ENTREP3, ENY2, EOGT, EOLA1, EOLA1-DT, EOLA2, EOLA2-DT, EP300, EP300-AS1, EP400, EP400P1, EPAS1, EPB41, EPB41L1, EPB41L4A, EPB41L4A-DT, EPB41L4B,
EPB41L5, EPC1, EPC2, EPCAM, EPCIP-AS1, EPDR1, EPG5, EPHA1, EPHA10, EPHA5, EPHA5-AS1, EPHA8, EPHB2, EPHB3, EPHB4, EPHB6, EPHX1, EPM2A, EPM2A-DT, EPM2AIP1, EPN1, EPN3, EPOR, EPRS1, EPS15,
EPS15L1, EPS8, ERAL1, ERAP1, ERBB2, ERBB3, ERBIN, ERC1, ERCC1, ERCC6, ERCC6L2, ERCC6L2-AS1, ERCC8, ERF, ERFE, ERG, ERG28, ERGIC1, ERGIC3, ERH, ERI1, ERI2, ERICH1, ERICH6, ERICH6-AS1,
ERLEC1, ERLIN2, ERMAP, ERMARD, ERMP1, ERO1A, ERO1B, ERP29, ERP44, ERRFI1, ERVK3-1, ESAM, ESCO2, ESD, ESF1, ESPL1, ESR1, ESR2, ESRP1, ESRP2, ESRRA, ESS2, ESYT2, ETF1, ETFB,
ETFDH, ETFRF1, ETHE1, ETNK1, ETNK1-DT, ETNK2, ETS1, ETV2, ETV3, ETV4, ETV5, ETV6, ETV7, EVI5, EVL, EVPL, EWSAT1, EWSR1, EXD1, EXD2, EXD3, EXO1, EXO5, EXOC1, EXOC2,
EXOC3L4, EXOC4, EXOC5, EXOC6, EXOC7, EXOC8, EXOG, EXOSC1, EXOSC2, EXOSC3, EXOSC4, EXOSC5, EXOSC7, EXOSC8, EXOSC9, EXT1, EXT2, EXTL2, EXTL3, EXTL3-AS1, EZH1, EZH2, EZR, F2R, F3,
F8, F8A1, FA2H, FAABTP, FAAP100, FAAP20, FAAP24, FABP3, FABP5, FABP5P3, FADS1, FADS2, FADS3, FAF1, FAF2, FAHD1, FAHD2A, FAIM, FAIM2, FALEC, FAM107B, FAM110A, FAM110C, FAM111A, FAM111A-DT,
FAM111B, FAM114A2, FAM117A, FAM117B, FAM120A, FAM120AOS, FAM120B, FAM131A, FAM131B-AS2, FAM133B, FAM135A, FAM135A-AS1, FAM13A, FAM13B, FAM149B1, FAM151B-DT, FAM153CP, FAM156A, FAM161A, FAM161B, FAM162A, FAM167A, FAM168A, FAM168B, FAM169A,
FAM171A2, FAM174A, FAM174A-DT, FAM174C, FAM185A, FAM193A, FAM193B, FAM199X, FAM204A, FAM20C, FAM217B, FAM219B, FAM21EP, FAM220A, FAM221B, FAM222B, FAM227A, FAM227B, FAM229B, FAM234A, FAM234B, FAM237B, FAM241B, FAM24B, FAM43A,
FAM47E, FAM50B, FAM53A, FAM53B, FAM76B, FAM81A, FAM86C1P, FAM86DP, FAM86EP, FAM86FP, FAM86GP, FAM86HP, FAM86JP, FAM89A, FAM91A1, FAN1, FANCA, FANCB, FANCG, FANCL, FANK1, FAR1, FAR2, FARP1, FARS2,
FAS, FASN, FASTK, FASTKD3, FASTKD4, FAT1, FAUP4, FAXC, FBF1, FBH1, FBL, FBLN1, FBRS, FBRSL1, FBXL12, FBXL13, FBXL14, FBXL17, FBXL18, FBXL19, FBXL19-AS1, FBXL2, FBXL20, FBXL4, FBXL5,
FBXL6, FBXL7, FBXL8, FBXL9P, FBXO11, FBXO17, FBXO2, FBXO21, FBXO22, FBXO24, FBXO27, FBXO28, FBXO3, FBXO30, FBXO31, FBXO32, FBXO33, FBXO34, FBXO34-AS1, FBXO36, FBXO38, FBXO4, FBXO44, FBXO45, FBXO46,
FBXO48, FBXO6, FBXO7, FBXO8, FBXO9, FBXW11, FBXW2, FBXW5, FBXW7, FBXW9, FCF1, FCGRT, FCHO2, FCHSD2, FCSK, FDFT1, FDPS, FDX1, FDX2, FDXACB1, FDXR, FECH, FEN1, FENDRR, FER,
FERMT2, FERRY3, FEZF1-AS1, FGD4, FGD5-AS1, FGD6, FGF11, FGF18, FGF2, FGF20, FGF9, FGFR1, FGFR1OP2, FGFR2, FGFR4, FGFRL1, FH, FHAD1, FHIP1A-DT, FHIP1B, FHIP2A, FHIP2B, FHL1P1, FHL2, FHOD3,
FIBCD1, FIBP, FIG4, FIGNL1, FILIP1L, FIP1L1, FIRRM, FIS1, FITM2, FIZ1, FJX1, FKBP10, FKBP14, FKBP15, FKBP1A, FKBP2, FKBP4, FKBP7, FKBP8, FKBPL, FKRP, FKTN, FKTN-AS1, FLCN, FLII,
FLJ13224, FLJ30679, FLJ33534, FLNA, FLNC-AS1, FLOT1, FLRT2, FLRT2-AS1, FLVCR1, FLVCR1-DT, FMC1-LUC7L2, FMNL1, FMNL3, FMR1, FMR1-AS1, FNBP1L, FNBP4, FNDC3A, FNDC3B, FNIP1, FNIP2, FNTA, FNTB, FO704657.1, FOCAD-AS1,
FOLH1, FOSB, FOSL2, FOXA1, FOXA3, FOXD1, FOXF1, FOXJ2, FOXJ3, FOXK2, FOXM1, FOXN2, FOXN3, FOXN3-AS1, FOXO1, FOXP1, FOXP4, FOXP4-AS1, FOXRED1, FOXRED2, FPGS, FPGT, FPGT-TNNI3K, FRA10AC1, FRAT1,
FRAT2, FRG1, FRG1-DT, FRG1FP, FRG1HP, FRMD4A, FRMD4B, FRMD6, FRMD6-AS1, FRMD8, FRRS1, FRS2, FRS3, FRYL, FSAF1, FSCN1, FSD1, FSD1L, FSIP1, FST, FSTL3, FTCDNL1, FTH1, FTO, FTSJ1,
FTSJ3, FUBP1, FUBP3, FUCA1, FUCA2, FUNDC1, FUNDC2, FURIN, FUS, FUT4, FUT8, FUZ, FXN, FXYD5, FXYD6, FXYD6-FXYD2, FYRD1, FYTTD1, FZD1, FZD3, FZD4, FZD4-DT, FZD5, FZD6, FZD7,
FZD9, FZR1, G2E3, G3BP1, G3BP2, G6PD, GAA, GAB1, GAB2, GABARAP, GABARAPL1, GABARAPL2, GABBR1, GABPA, GABPB1, GABRA4, GABRB1, GAD1, GADD45A, GADD45B, GADD45G, GADD45GIP1, GADL1, GAK, GALE,
GALK1, GALK2, GALNS, GALNT1, GALNT10, GALNT11, GALNT12, GALNT13, GALNT18, GALNT2, GALNT3, GALNT4, GALNT7, GALNT7-DT, GALT, GAPDH, GAREM1, GAREM2, GARIN5A, GARNL3, GARRE1, GARS1, GART, GAS2, GAS2L1,
GAS2L3, GAS5, GAS6-DT, GASK1B, GASK1B-AS1, GATA2, GATA3, GATA3-AS1, GATAD2A, GATAD2B, GATB, GATC, GATD1, GATD1-DT, GATM, GBA1, GBA2, GBX1, GBX2, GCA, GCC2, GCC2-AS1, GCDH, GCFC2, GCH1,
GCLC, GCLM, GCN1, GCNT1, GCOM1, GCSH, GDAP1, GDAP2, GDE1, GDF10, GDF11, GDF15, GDF5, GDF9, GDI2, GDPD1, GDPD5, GDPGP1, GEM, GEMIN2, GEMIN4, GEMIN5, GEMIN6, GEMIN7, GEMIN8,
GEN1, GET1, GET4, GFER, GFI1, GFI1B, GFM1, GFM2, GFOD2, GFPT1, GFRA1, GFRA2, GFUS, GGA1, GGA2, GGA3, GGACT, GGCT, GGCTP1, GGCX, GGH, GGN, GGNBP2, GGPS1, GHDC,
GHR, GHRHR, GID4, GID8, GIGYF2, GIN1, GINS2, GIPC1, GIPC2, GIT1, GIT2, GJB3, GJC1, GK, GK5, GKAP1, GLA, GLB1L, GLB1L3, GLCCI1, GLCE, GLDC, GLG1, GLI1, GLI3,
GLI4, GLIPR1L1, GLMN, GLMP, GLOD4, GLRX5, GLS, GLS2, GLT8D1, GLT8D2, GLTC1, GLTP, GLUD1, GLUD1P2, GLUD1P3, GLUL, GLYCTK, GLYR1, GM2A, GMCL1, GMDS, GMDS-DT, GMEB2, GMFB, GMFG,
GMNN, GMPPA, GMPPB, GMPR2, GNA13, GNA15, GNAI1, GNAL, GNAQ, GNAS, GNAT2, GNB1, GNB1-DT, GNB1L, GNB2, GNB4, GNB5, GNG10, GNG12, GNG4, GNG5, GNL1, GNL3, GNPDA1, GNPTAB,
GNPTG, GNRHR2, GNS, GOLGA1, GOLGA2, GOLGA3, GOLGA4, GOLGA7B, GOLGA7B-DT, GOLGA8B, GOLGB1, GOLM1, GOLT1B, GON7, GOPC, GORAB, GORAB-AS1, GORASP1, GORASP2, GOSR1, GOSR2, GOT1, GOT1-DT, GOT2, GPAA1,
GPALPP1, GPAM, GPANK1, GPAT3, GPAT4, GPATCH11, GPATCH4, GPATCH8, GPBP1, GPBP1L1, GPC1, GPC1-AS1, GPC2, GPCPD1, GPD1L, GPD2, GPER1, GPHN, GPHRA, GPI, GPM6A, GPN3, GPR107, GPR137, GPR137B,
GPR137C, GPR143, GPR146, GPR157, GPR160, GPR161, GPR176, GPR176-DT, GPR180, GPR199P, GPR27, GPR3, GPR39, GPRC5C, GPRIN1, GPS1, GPS2, GPSM2, GPSM3, GPT2, GPX4, GRAMD1A, GRAMD1C, GRAMD2B, GRAMD4,
GRB10, GRB2, GRB7, GRHL1, GRHL2, GRHL2-DT, GRHL3, GRHPR, GRIK4, GRINA, GRIPAP1, GRK3, GRK3-AS1, GRK4, GRK5, GRK6, GRM3, GRM8, GRP, GRPEL1, GRPEL2, GRSF1, GRTP1, GRWD1, GSAP,
GSDMD, GSE1, GSEC, GSK3A, GSK3B, GSK3B-DT, GSKIP, GSN, GSPT1, GSR, GSS, GSTA4, GSTCD, GSTK1, GSTO1, GSTO2, GSTP1, GSTZ1, GTF2A1, GTF2A1-AS1, GTF2A2, GTF2B, GTF2E1, GTF2E2, GTF2F1,
GTF2F2, GTF2H1, GTF2H3, GTF2H4, GTF2H5, GTF2I, GTF2IP12, GTF2IP4, GTF2IRD1, GTF2IRD1P1, GTF2IRD2B, GTF3A, GTF3C1, GTF3C2, GTF3C2-AS2, GTF3C3, GTF3C4, GTF3C5, GTF3C6, GTPBP1, GTPBP2, GTPBP3, GTPBP4, GTPBP6, GTPBP8,
GTSE1-DT, GUCD1, GUK1, GUSB, GUSBP1, GUSBP2, GUSBP5, GVQW3, GXYLT1, GXYLT2, GYG1, GYS1, GZF1, H1-0, H1-10, H1-9P, H2AC13, H2AC16, H2AC17, H2AC20, H2AC21, H2AC6, H2AC7, H2AJ, H2AZ1,
H2AZ2, H2AZ2-DT, H2BC10, H2BC11, H2BC12, H2BC17, H2BC21, H2BC3, H2BC6, H2BC7, H3-3A, H3-3B, H3-4, H3C12, H3C8, H3C9P, H4C1, H4C16, H4C2, HACD1, HACD2, HACD3, HACE1, HACL1, HACL2,
HADH, HADHA, HADHB, HAGH, HAGLR, HAP1, HAPSTR1, HARBI1, HARS1, HARS2, HAS3, HASPIN, HAT1, HAUS2, HAUS4, HAUS5, HAUS5-DT, HAUS7, HAUS8, HAVCR2, HAX1, HBEGF, HBP1, HBS1L, HCCS,
HCCS-DT, HCFC1, HCFC2, HCG15, HCG18, HCG27, HCG9, HCP5, HCRTR1, HDAC1, HDAC10, HDAC11, HDAC11-AS1, HDAC3, HDAC4, HDAC4-AS1, HDAC5, HDAC6, HDAC7, HDAC8, HDAC9, HDDC2, HDDC3, HDGF, HDGFL2,
HDGFL3, HDHD2, HDHD3, HDHD5, HDHD5-AS1, HDIP1, HDLBP, HEATR1, HEATR5A, HEATR5A-DT, HEATR5B, HEATR6, HEBP1, HECTD1, HECTD2, HEG1, HEIH, HELB, HELLS, HELQ, HELZ, HEMK1, HERC1, HERC2P2, HERC3,
HERC4, HERC5, HERC6, HERPUD1, HERPUD2, HERPUD2-AS1, HES1, HES4, HES6, HEXA, HEXA-AS1, HEXD, HEXIM1, HEXIM2, HEY1, HEYL, HFE, HGH1, HGS, HHAT, HIBCH, HIC1, HIF1AN, HIGD1A, HIGD2A,
HIGD2B, HIKESHI, HILPDA, HINT2, HIP1, HIP1R, HIPK1, HIPK1-AS1, HIPK2, HIPK3, HIRA, HIRIP3, HIST1H3B, HIST1H3C, HIVEP1, HIVEP2, HIVEP3, HJURP, HK1, HK2, HK2-DT, HLA-A, HLA-DMA, HLA-F, HLA-F-AS1,
HLA-H, HLA-K, HLA-V, HLCS, HLCS-AS1, HLF, HLX, HLX-AS1, HM13, HMBOX1, HMBS, HMCES, HMCN1, HMG20A, HMG20B, HMGA1, HMGA2, HMGB1, HMGB2, HMGB3, HMGB3P22, HMGCL, HMGCR, HMGCS1, HMGN1,
HMGN2, HMGN4, HMGXB3, HMMR, HMOX1, HMOX2, HNF4G, HNRNPA0, HNRNPA2B1, HNRNPAB, HNRNPC, HNRNPD, HNRNPDL, HNRNPF, HNRNPH1, HNRNPH2, HNRNPK, HNRNPLL, HNRNPR, HNRNPU, HNRNPUL1, HOMER1, HOMER2, HOMER3, HOMEZ,
HOOK1, HOOK3, HOTAIRM1, HOXA1, HOXA10, HOXA11-AS, HOXA3, HOXA4, HOXA5, HOXA9, HOXB-AS1, HOXB2, HOXB3, HOXB8, HOXC-AS1, HOXC-AS2, HOXC13-AS, HOXC9, HOXD8, HP1BP3, HPCA, HPCAL1, HPRT1, HPS1, HPS3,
HPS4, HPS5, HPS6, HPSE, HRAS, HRH1, HRH3, HRK, HS1BP3, HS2ST1, HS3ST1, hsa-mir-423, HSBP1, HSCB, HSD11B1L, HSD11B2, HSD17B12, HSD17B4, HSD17B6, HSD17B7, HSDL1, HSDL2, HSF1, HSF2BP, HSP90AA1,
HSP90AB1, HSP90B1, HSPA12A, HSPA14, HSPA2, HSPA2-AS1, HSPA4, HSPA5-DT, HSPA6, HSPA8, HSPA9, HSPB8, HSPB9, HSPBAP1, HSPBP1, HSPD1, HSPE1, HSPE1-MOB4, HSPG2, HSPH1, HTATSF1, HTD2, HTR7, HTR7P1, HTRA2,
HTT, HTT-AS, HUS1, HYAL2, HYAL3, HYCC1, HYCC2, HYI, HYI-AS1, HYKK, HYOU1, IARS1, IBA57, IBA57-DT, IBTK, ICA1, ICAM1, ICAM4-AS1, ICAM5, ICE1, ICE2, ICMT, ICMT-DT, ID2, ID2-AS1,
IDH1, IDH1-AS1, IDH3A, IDH3G, IDI1, IDS, IDUA, IER2, IER3, IER5L, IFFO2, IFI27L1, IFI27L2, IFI30, IFIH1, IFITM3, IFNAR1, IFNAR2, IFNGR2, IFRD1, IFT122, IFT140, IFT20, IFT22, IFT25,
IFT27, IFT38, IFT43, IFT46, IFT52, IFT56, IFT57, IFT74, IFT74-AS1, IFT80, IFT88, IFTAP, IGF1R, IGF2BP2, IGF2BP2-AS1, IGF2BP3, IGFBP5, IGHMBP2, IGSF3, IGSF9, IGSF9B, IK, IKBIP, IKBKB, IKBKB-DT,
IKBKG, IKZF1, IKZF2, IKZF4, IKZF5, IL10RA, IL11, IL11RA, IL12A, IL12A-AS1, IL12B, IL13RA1, IL15, IL15RA, IL17D, IL17RA, IL17RC, IL17RD, IL18R1, IL1RAP, IL20RA, IL27RA, IL4I1, IL4R, IL5,
IL5RA, IL6R, IL6ST, IL6ST-DT, ILDR1, ILF2, ILF3, ILF3-DT, ILK, ILRUN, ILRUN-AS1, IMMP1L, IMMP2L, IMMT, IMP4, IMPA1, IMPA2, IMPACT, IMPDH1, IMPDH2, INCA1, INF2, ING1, ING2, ING2-DT,
ING3, ING5, INIP, INKA1, INKA2, INKA2-AS1, INO80, INO80B, INO80C, INO80D, INO80E, INPP1, INPP4A, INPP5A, INPP5B, INPP5F, INPP5J, INPP5K, INSIG1, INSIG1-DT, INSIG2, INSM2, INSR, INTS1, INTS10,
INTS11, INTS12, INTS13, INTS14, INTS15, INTS2, INTS4, INTS6, INTS6-AS1, INTS6P1, INTS7, INTS8, INTS9, INTU, INVS, IP6K1, IPMK, IPO11, IPO13, IPO4, IPO5, IPO7, IPO8, IPO9, IPO9-AS1,
IQCB1, IQCE, IQCH, IQCH-AS1, IQGAP3, IQSEC1, IQUB, IRAG1-AS1, IRAK1, IRAK2, IREB2, IRF1, IRF2, IRF2-DT, IRF2BP1, IRF2BP2, IRF3, IRF4, IRGQ, IRS1, IRS2, IRX3, IRX4, IRX4-DT, IRX5

Factor: KDM4C (lysine demethylase 4C)
